Organism: Mus musculus
Source: TransmiR v3, ChIP-seq

Level 1: binding at a predicted promoter (36):
- mmu-mir-101c
- mmu-mir-103-1
- mmu-mir-12188
- mmu-mir-12191
- mmu-mir-12197
- mmu-mir-1231
- mmu-mir-128-1
- mmu-mir-146b
- mmu-mir-187
- mmu-mir-1933
- mmu-mir-1945
- mmu-mir-1956
- mmu-mir-1970b
- mmu-mir-21a
- mmu-mir-3062
- mmu-mir-3086
- mmu-mir-3099
- mmu-mir-339
- mmu-mir-3473d
- mmu-mir-350
- mmu-mir-3535
- mmu-mir-497b
- mmu-mir-505
- mmu-mir-5104b
- mmu-mir-5119
- mmu-mir-5615-1
- mmu-mir-6236
- mmu-mir-6920
- mmu-mir-695
- mmu-mir-6992
- mmu-mir-702
- mmu-mir-7060
- mmu-mir-7073
- mmu-mir-7666
- mmu-mir-8111
- mmu-mir-9769

Level 2: binding at a promoter supported by high-throughput data (81):
mmu-let-7f-2, mmu-mir-1191a, mmu-mir-148b, mmu-mir-15b, mmu-mir-16-2, mmu-mir-1938, mmu-mir-1947, mmu-mir-1951, mmu-mir-1958, mmu-mir-1964, mmu-mir-219b, mmu-mir-22, mmu-mir-28c, mmu-mir-3057, mmu-mir-3068, mmu-mir-3077, mmu-mir-3091, mmu-mir-30c-1, mmu-mir-30e, mmu-mir-3113, mmu-mir-32, mmu-mir-331, mmu-mir-3569, mmu-mir-3572, mmu-mir-361,
mmu-mir-5116, mmu-mir-5121, mmu-mir-5125, mmu-mir-5133, mmu-mir-5621, mmu-mir-5622, mmu-mir-6345, mmu-mir-6359, mmu-mir-6541, mmu-mir-664, mmu-mir-677, mmu-mir-686, mmu-mir-6898, mmu-mir-6902, mmu-mir-6905, mmu-mir-6910, mmu-mir-6913, mmu-mir-6948, mmu-mir-6955, mmu-mir-6966, mmu-mir-697, mmu-mir-698, mmu-mir-6984, mmu-mir-6987, mmu-mir-6998,
mmu-mir-7002, mmu-mir-7006, mmu-mir-7008, mmu-mir-7024, mmu-mir-7036a, mmu-mir-7037, mmu-mir-7046, mmu-mir-7052, mmu-mir-7054, mmu-mir-706, mmu-mir-7065, mmu-mir-7067, mmu-mir-7069, mmu-mir-707, mmu-mir-7075, mmu-mir-7079, mmu-mir-7084, mmu-mir-7089, mmu-mir-709, mmu-mir-719, mmu-mir-7219, mmu-mir-7225, mmu-mir-7237, mmu-mir-7650, mmu-mir-7652,
mmu-mir-7661, mmu-mir-7672, mmu-mir-7682, mmu-mir-7a-1, mmu-mir-8098, mmu-mir-98

Transcription factor: Arid2 (AT-rich interaction domain 2)
